Organism: Homo sapiens
Source: Harmonizome dataset GeneRIF Biological Term Annotations
Set type: biological term
Association: gene-biological term associations from literature-supported statements describing functions of genes
Measurement: association by literature curation

Genes (137):
- ABCB1 (ATP binding cassette subfamily B member 1)
- ABCB5 (ATP binding cassette subfamily B member 5)
- ACKR3 (atypical chemokine receptor 3)
- ADIPOQ (adiponectin, C1Q and collagen domain containing)
- AGTR1 (angiotensin II receptor type 1)
- AK1 (adenylate kinase 1)
- AKR1C3 (aldo-keto reductase family 1 member C3)
- APP (amyloid beta precursor protein)
- ARF6 (ARF GTPase 6)
- ARFGEF2 (ARF guanine nucleotide exchange factor 2)
- ARL6IP1 (ARL6 interacting reticulophagy regulator 1)
- ARRB2 (arrestin beta 2)
- ATM (ATM serine/threonine kinase)
- ATP2A1 (ATPase sarcoplasmic/endoplasmic reticulum Ca2+ transporting 1)
- ATP2A2 (ATPase sarcoplasmic/endoplasmic reticulum Ca2+ transporting 2)
- ATXN2 (ataxin 2)
- B4GALT1 (beta-1,4-galactosyltransferase 1)
- BDKRB2 (bradykinin receptor B2)
- BDNF (brain derived neurotrophic factor)
- CASP8 (caspase 8)
- CASQ2 (calsequestrin 2)
- CASR (calcium sensing receptor)
- CCP110 (centriolar coiled-coil protein 110)
- CD28 (CD28 molecule)
- CDH3 (cadherin 3)
- CDK1 (cyclin dependent kinase 1)
- CDT1 (chromatin licensing and DNA replication factor 1)
- CENPA (centromere protein A)
- COIL (coilin)
- CPAP (centrosome assembly and centriole elongation protein)
- CSNK2A1 (casein kinase 2 alpha 1)
- CTLA4 (cytotoxic T-lymphocyte associated protein 4)
- CXCL12 (C-X-C motif chemokine ligand 12)
- CXCL8 (C-X-C motif chemokine ligand 8)
- CYP27B1 (cytochrome P450 family 27 subfamily B member 1)
- DHX9 (DExH-box helicase 9)
- EDN1 (endothelin 1)
- EGFR (epidermal growth factor receptor)
- EGR1 (early growth response 1)
- ELK1 (ETS transcription factor ELK1)
- ENTPD1 (ectonucleoside triphosphate diphosphohydrolase 1)
- EP300 (EP300 lysine acetyltransferase)
- EZR (ezrin)
- FANCC (FA complementation group C)
- FAS (Fas cell surface death receptor)
- FAT1 (FAT atypical cadherin 1)
- GMNN (geminin DNA replication inhibitor)
- GNRH1 (gonadotropin releasing hormone 1)
- GOLIM4 (golgi integral membrane protein 4)
- GRM5 (glutamate metabotropic receptor 5)
- H2AX (H2A.X variant histone)
- HDAC6 (histone deacetylase 6)
- HRAS (HRas proto-oncogene, GTPase)
- HRC (histidine rich calcium binding protein)
- HTT (huntingtin)
- IL10 (interleukin 10)
- IL36RN (interleukin 36 receptor antagonist)
- IL6 (interleukin 6)
- IL7 (interleukin 7)
- INSR (insulin receptor)
- ITGA4 (integrin subunit alpha 4)
- ITGA5 (integrin subunit alpha 5)
- JPH2 (junctophilin 2)
- KEAP1 (kelch like ECH associated protein 1)
- KIF24 (kinesin family member 24)
- LCK (LCK proto-oncogene, Src family tyrosine kinase)
- LEP (leptin)
- LIMK1 (LIM domain kinase 1)
- LTF (lactotransferrin)
- MAP3K11 (mitogen-activated protein kinase kinase kinase 11)
- MAPK8 (mitogen-activated protein kinase 8)
- MARCKS (myristoylated alanine rich protein kinase C substrate)
- MEN1 (menin 1)
- MIR106B (microRNA 106b)
- MME (membrane metalloendopeptidase)
- MMP2 (matrix metallopeptidase 2)
- MMP9 (matrix metallopeptidase 9)
- MYH2 (myosin heavy chain 2)
- MYO3A (myosin IIIA)
- NCS1 (neuronal calcium sensor 1)
- NFE2L2 (NFE2 like bZIP transcription factor 2)
- NOS1 (nitric oxide synthase 1)
- NOX4 (NADPH oxidase 4)
- NPY (neuropeptide Y)
- NR0B1 (nuclear receptor subfamily 0 group B member 1)
- NR2F2 (nuclear receptor subfamily 2 group F member 2)
- OGT (O-linked N-acetylglucosamine (GlcNAc) transferase)
- P2RX7 (purinergic receptor P2X 7)
- PDS5A (PDS5 cohesin associated factor A)
- PEX5 (peroxisomal biogenesis factor 5)
- PGR (progesterone receptor)
- PHC1 (polyhomeotic homolog 1)
- PIK3C3 (phosphatidylinositol 3-kinase catalytic subunit type 3)
- PLN (phospholamban)
- PRDX2 (peroxiredoxin 2)
- PRKCD (protein kinase C delta)
- PRKCG (protein kinase C gamma)
- PROM1 (prominin 1)
- PTGDS (prostaglandin D2 synthase)
- PTPRC (protein tyrosine phosphatase receptor type C)
- RAB11A (RAB11A, member RAS oncogene family)
- RAB5A (RAB5A, member RAS oncogene family)
- RAG2 (recombination activating 2)
- RGS7 (regulator of G protein signaling 7)
- RYR2 (ryanodine receptor 2)
- SAR1A (secretion associated Ras related GTPase 1A)
- SCTR (secretin receptor)
- SERPINE1 (serpin family E member 1)
- SGK1 (serum/glucocorticoid regulated kinase 1)
- SH3GL2 (SH3 domain containing GRB2 like 2, endophilin A1)
- SLC2A1 (solute carrier family 2 member 1)
- SLC2A4 (solute carrier family 2 member 4)
- SLN (sarcolipin)
- SMN1 (survival of motor neuron 1, telomeric)
- SNRPB (small nuclear ribonucleoprotein polypeptides B and B1)
- SPHK2 (sphingosine kinase 2)
- SPR (sepiapterin reductase)
- SRI (sorcin)
- SSX2IP (SSX family member 2 interacting protein)
- STAT1 (signal transducer and activator of transcription 1)
- STAT3 (signal transducer and activator of transcription 3)
- TERT (telomerase reverse transcriptase)
- TFF1 (trefoil factor 1)
- TGFA (transforming growth factor alpha)
- TLR2 (toll like receptor 2)
- TMED2 (transmembrane p24 trafficking protein 2)
- TNNC1 (troponin C1, slow skeletal and cardiac type)
- TNNT2 (troponin T2, cardiac type)
- TP53 (tumor protein p53)
- TPM1 (tropomyosin 1)
- TRAPPC2 (trafficking protein particle complex subunit 2)
- TRDN (triadin)
- UCP2 (uncoupling protein 2)
- UNG (uracil DNA glycosylase)
- USP1 (ubiquitin specific peptidase 1)
- VIM (vimentin)
- ZDHHC2 (zDHHC palmitoyltransferase 2)

Gene list: cycling
